Organism: Danio rerio
Source: Gene Ontology annotations
Aspect: biological process
Evidence codes: IBA biological aspect of ancestor; IEA electronic annotation

Genes annotated directly (1):
- atpsckmt (fATP synthase c subunit lysine N-methyltransferase): involved in, IBA; IEA

Further genes annotated to more specific terms (2):
atp5if1a, atp5if1b

GO term: regulation of mitochondrial ATP synthesis coupled proton transport
Any process that modulates the frequency, rate or extent of mitochondrial ATP synthesis coupled proton transport.
Identifier: GO:1905706
Parent terms: is a regulation of ATP biosynthetic process
Regulates: regulates proton motive force-driven mitochondrial ATP synthesis
Child terms with annotated genes: negative regulation of mitochondrial ATP synthesis coupled proton transport (2)
